# positive regulation of leukocyte cell-cell adhesion

Organism: Canis lupus familiaris
Source: Gene Ontology annotations
Aspect: biological process
Evidence codes: IBA biological aspect of ancestor; IEA electronic annotation

Any process that activates or increases the frequency, rate or extent of leukocyte cell-cell adhesion.

Genes annotated directly (2):
- LCK (LCK proto-oncogene, Src family tyrosine kinase): involved in, IEA
- SKAP1 (src kinase associated phosphoprotein 1): involved in, IBA; IEA

Further genes annotated to more specific terms (131):
A0A8I3NB07, A0A8I3P4A1, A0A8I3P6S7, A0A8I3P6W8, A0A8I3PB96, A0A8I3PDV7, A0A8I3PTF6, A0A8I3PWS3, A0A8I3Q620, A0A8I3QCF9, A0A8I3QZI7, A0A8I3S0A6, A0A8I3S5W6, ABL1, AIF1, ALOX5, AMBRA1, ANXA1, AP3B1, B2M, BMI1, BRD2, CARD11, CAV1, CCR2,
CCR7, CD27, CD274, CD276, CD28, CD40LG, CD5, CD6, CD80, CD86, CHST2, DLA-DQA1, DLA-DRB1, DOCK8, DUSP10, EP300, EPHA4, FADD, FBXO38, FOXO3, FOXP3, FUT4, FUT7, GATA3, GCNT1,
GLI3, HAS2, HAVCR2, HLA-DMA, HLA-DMB, HLA-DOA, HLA-DQB2, HMGB1, HSPD1, HSPH1, ICOS, ICOSLG, IGF2, IGFBP2, IHH, IL12A, IL12B, IL12RB1, IL15, IL18, IL1A, IL1B, IL21, IL23A, IL2RA,
IL36B, IL4, IL4I1, IL6, IRAK1, JAK2, KLHL22, LEP, LOC119868972, LOC485809, LOC609523, MALT1, NCK1, NCK2, NFAT5, NFKBIZ, NKAP, NR4A3, PCK1, PDCD1LG2, PRKAA1, PRKCZ, PTPN22, PTPRC, PYCARD,
RAG1, RARA, RASAL3, RASGRP1, RELA, RHOH, SART1, SELE, SIRPA, SLAMF1, SOCS5, SOX12, SOX4, ST3GAL4, TFRC, TGFB1, TGFBR2, TNF, TNFRSF13C, TNFSF14, TNFSF4, VAV1, VSIR, XBP1, YWHAG,
ZAP70, ZBTB16, ZBTB7B, ZMIZ1, ZP3, ZP4

Identifier: GO:1903039
Synonyms: positive regulation of leukocyte adhesion; positive regulation of leukocyte cell adhesion; up regulation of leukocyte adhesion; up regulation of leukocyte cell adhesion; up regulation of leukocyte cell-cell adhesion; up-regulation of leukocyte adhesion
Parent terms: is a positive regulation of cell-cell adhesion; is a regulation of leukocyte cell-cell adhesion
Regulates: positively regulates leukocyte cell-cell adhesion
Child terms with annotated genes: positive regulation of T cell activation (118); positive regulation of monocyte aggregation (2); positive regulation of leukocyte adhesion to vascular endothelial cell (12)
